Organism: Caenorhabditis elegans
Source: Gene Ontology annotations
Aspect: molecular function
Evidence codes: IBA biological aspect of ancestor; IDA direct assay; IEA electronic annotation; ISS sequence or structural similarity

Genes annotated directly (8):
- fce-1 (CAAX prenyl protease 1 homolog): enables, IDA PMID:12487630; IEA; IBA
- mig-17 (Metalloprotease mig-17): enables, IEA; ISS PMID:10864868
- mppa-1 (Mitochondrial-processing peptidase subunit alpha): contributes to, IDA PMID:16788047
- mppb-1 (Mitochondrial-processing peptidase subunit beta): contributes to, IDA PMID:16788047 | enables, IEA
- nas-18 (Zinc metalloproteinase nas-18): enables, IEA; ISS; IBA
- nas-37 (Zinc metalloproteinase nas-37): enables, IDA PMID:15539494; IEA; IBA
- nas-8 (Zinc metalloproteinase nas-8): enables, IEA; ISS; IBA
- spg-7 (AFG3-like protein spg-7): enables, IEA; IBA; ISS PMID:15280428

Genes annotated directly: enables, IEA; IBA (84):
- adm-2 (Disintegrin and metalloproteinase domain-containing protein adm-2)
- adm-4 (Disintegrin and metalloproteinase domain-containing protein 17 homolog)
- adt-1 (A disintegrin and metalloproteinase with thrombospondin motifs adt-1;Peptidase M12B domain-containing protein)
- adt-2 (A disintegrin and metalloproteinase with thrombospondin motifs adt-2;Peptidase M12B domain-containing protein)
- adt-3 (Peptidase M12B domain-containing protein)
- C02G6.2 (Insulin-degrading enzyme)
- dpy-31 (Zinc metalloproteinase dpy-31)
- dvc-1 (DNA-dependent metalloprotease dvc-1)
- F27D9.7 (Peptidase M12B domain-containing protein)
- F44E7.4 (Insulin-degrading enzyme)
- fce-2 (CAAX prenyl protease 2)
- gon-1 (A disintegrin and metalloproteinase with thrombospondin motifs gon-1;Peptidase M12B domain-containing protein)
- hch-1 (Zinc metalloproteinase nas-34)
- nas-1 (Zinc metalloproteinase nas-1)
- nas-10 (Zinc metalloproteinase nas-10)
- nas-11 (Zinc metalloproteinase nas-11)
- nas-12 (Zinc metalloproteinase nas-12)
- nas-13 (Zinc metalloproteinase nas-13)
- nas-14 (Zinc metalloproteinase nas-14)
- nas-15 (Zinc metalloproteinase nas-15)
- nas-16 (Zinc metalloproteinase nas-16)
- nas-17 (Zinc metalloproteinase nas-17)
- nas-19 (Zinc metalloproteinase nas-19)
- nas-2 (Zinc metalloproteinase nas-2)
- nas-20 (Zinc metalloproteinase nas-20)
- nas-21 (Zinc metalloproteinase-like protein nas-21)
- nas-22 (Zinc metalloproteinase nas-22)
- nas-23 (Zinc metalloproteinase nas-23)
- nas-24 (Zinc metalloproteinase nas-24)
- nas-25 (Zinc metalloproteinase nas-25)
- nas-27 (Zinc metalloproteinase nas-27)
- nas-28 (Zinc metalloproteinase nas-28)
- nas-29 (Zinc metalloproteinase nas-29)
- nas-3 (Zinc metalloproteinase nas-3)
- nas-30 (Zinc metalloproteinase nas-30)
- nas-31 (Zinc metalloproteinase nas-31)
- nas-32 (Zinc metalloproteinase nas-32)
- nas-33 (Zinc metalloproteinase nas-33)
- nas-36 (Zinc metalloproteinase nas-36)
- nas-38 (Zinc metalloproteinase nas-38)
- nas-39 (Zinc metalloproteinase nas-39)
- nas-4
- nas-5 (Zinc metalloproteinase nas-5)
- nas-6
- nas-7 (Zinc metalloproteinase nas-7)
- nas-9 (Zinc metalloproteinase nas-9)
- nep-1 (Neprilysin-1)
- nep-10 (NEPrilysin metallopeptidase family)
- nep-11 (Neprilysin-11)
- nep-12 (Neprilysin)
- nep-13 (NEPrilysin metallopeptidase family)
- nep-17 (Peptidase_M13_N domain-containing protein)
- nep-18 (Neprilysin)
- nep-2 (Neprilysin-2)
- nep-20 (NEPrilysin metallopeptidase family)
- nep-21 (Neprilysin-2;Neprilysin-21)
- nep-22 (Neprilysin)
- nep-23 (NEPrilysin metallopeptidase family)
- nep-24 (NEPrilysin metallopeptidase family)
- nep-25 (Peptidase M13 C-terminal domain-containing protein)
- nep-26 (Neprilysin)
- nep-3 (NEPrilysin metallopeptidase family)
- nep-4 (Peptidase M13 C-terminal domain-containing protein)
- nep-5 (NEPrilysin metallopeptidase family)
- nep-6 (NEPrilysin metallopeptidase family)
- nep-8 (Peptidase M13 C-terminal domain-containing protein;Peptidase_M13 domain-containing protein)
- nep-9 (Neprilysin)
- sup-17 (Disintegrin and metalloproteinase domain-containing protein 10 homolog)
- tag-275 (Peptidase M12B domain-containing protein)
- toh-1 (Zinc metalloproteinase nas-26)
- unc-71 (Disintegrin and metalloproteinase domain-containing protein unc-71)
- Y19D10A.6
- Y19D10B.6 (Peptidase_M13 domain-containing protein)
- Y47C4A.1 (AAA_lid_3 domain-containing protein)
- Y50D7A.13 (30S ribosomal protein S15;Peptidase metallopeptidase domain-containing protein)
- Y56A3A.2 (Membrane-bound transcription factor site-2 protease)
- Y67H2A.7 (Peptidase M3A/M3B catalytic domain-containing protein)
- Y70C5C.1 (Insulin-degrading enzyme)
- ymel-1 (ATP-dependent zinc metalloprotease YME1 homolog)
- zmp-2 (Matrix metalloproteinase-B)
- zmp-3 (Matrix metalloproteinase-C)
- zmp-4 (Hemopexin;Peptidase metallopeptidase domain-containing protein)
- zmp-5 (Peptidase metallopeptidase domain-containing protein)
- zmp-6 (Peptidase metallopeptidase domain-containing protein)

Genes annotated directly: enables, IEA (6):
- T13B5.9 (Leishmanolysin-like peptidase)
- Y43F4A.1 (Leishmanolysin-like peptidase)
- ucr-1 (Cytochrome b-c1 complex subunit 1, mitochondrial;Peptidase M16 C-terminal domain-containing protein)
- nep-16 (Peptidase M13 N-terminal domain-containing protein)
- zmp-1 (Matrix metalloproteinase-A)
- nep-15 (Peptidase M13 C-terminal domain-containing protein;Peptidase_M13_N domain-containing protein)

Genes annotated directly: enables, IBA (11):
- K03B8.6 (uncharacterized protein)
- C05G5.5 (Metalloprotease TIKI homolog)
- ucr-2.3 (Peptidase M16 N-terminal domain-containing protein)
- T28A11.17 (Peptidase_M13 domain-containing protein)
- T28A11.20 (Peptidase_M13_N domain-containing protein)
- F19C6.4 (Peptidase_M13 domain-containing protein;Peptidase_M13_N domain-containing protein)
- ucr-2.2 (Peptidase M16 N-terminal domain-containing protein)
- C17B7.8 (Peptidase_M13 domain-containing protein)
- F27D9.13 (VWFA domain-containing protein)
- F09D12.2 (Peptidase_M13_N domain-containing protein)
- F42G10.1 (Peptidase_M13 domain-containing protein)

Shown not to apply (2):
- eelo-2 (Peptidase M3A/M3B catalytic domain-containing protein): enables, IBA
- F41C6.4 (Peptidase M13 N-terminal domain-containing protein;Peptidase_M13 domain-containing protein): enables, IBA

GO term: metalloendopeptidase activity
Catalysis of the hydrolysis of internal, alpha-peptide bonds in a polypeptide chain by a mechanism in which water acts as a nucleophile, one or two metal ions hold the water molecule in place, and charged amino acid side chains are ligands for the metal ions.
Identifier: GO:0004222
Parent terms: is a endopeptidase activity; is a metallopeptidase activity
